PMC3564262-msb201274-s2.xls-Fig1 Changed Genes RNAPII-down 24H
Homo sapiens, Enrichr library Rummagene signatures

Study: PMC3564262
Set type: gene sets mined from supplementary tables of open-access papers
Resource: https://rummagene.com/

Labelled down (109):
AARS1, ACSM3, ANKRD29, ANXA3, ARFRP1, ARSI, ASGR1, ATF3, B4GALT3, CATSPERZ, CCDC121, CCDC86, CCNB1, CDCA3, CDCA7, CENPA, CENPV, CFAP184, CHAC1, CHTF18, CISD1, CKAP4, CRYBG2, CSRP1, CXCL1,
CXCL2, CXCL3, CYP4A11, CYP4A22, D2HGDH, DEPDC1, DMRTA2, E2F8, EIF4EBP1, ERI2, FAM3B, FGD3, FNDC8, FOXRED2, GGACT, GK2, GPT, HAO2, HINT2, IARS1, IFT20, IL38, IMP4, KAT2A, KBTBD7,
KIFC1, LIPN, LRATD2, MB21D2, MEAF6, MMAB, MOSPD3, MPV17L2, MTHFD2, NAIF1, NCAPH, NDP, NSUN5, NSUN5P2, OR13F1, PAK1IP1, PFAS, PHGDH, POLR1D, POLR1F, PPRC1, PSAT1, PSMB11, PSMB9, RACGAP1,
RFESD, RPSA, RPSA2, RPUSD2, SCGB1C1, SCGB1C2, SDC4, SESN2, SKA1, SKA2, SLC19A1, SLC1A4, SLC3A2, SLC7A11, SMCO3, STEAP1, STEAP1B, SULT1C3, SULT1C4, SUMO3, TACO1, TAL2, TAS2R60, TNFAIP3, TRIM10,
TROAP, TSLIG3A, TTPA, USP2, VSIG2, VWA5B2, XPOT, ZBTB42, ZNF446
